Set: NPAS2-AS1
Species: Homo sapiens
Database: Enrichr library lncHUB lncRNA Co-Expression
Set type: genes whose expression correlates most with the named gene across public RNA-seq samples
Resource: https://amp.pharm.mssm.edu/lnchub/

Genes (100):
- ABHD17C (abhydrolase domain containing 17C, depalmitoylase)
- ADAP1 (ArfGAP with dual PH domains 1)
- ADAT3 (adenosine deaminase tRNA specific 3)
- ARHGAP27 (Rho GTPase activating protein 27)
- ARHGDIA (Rho GDP dissociation inhibitor alpha)
- ATP10B (ATPase phospholipid transporting 10B (putative))
- ATP13A2 (ATPase cation transporting 13A2)
- B3GNT3 (UDP-GlcNAc:betaGal beta-1,3-N-acetylglucosaminyltransferase 3)
- BACE2 (beta-secretase 2)
- BAIAP2L2 (BAR/IMD domain containing adaptor protein 2 like 2)
- CAPN1 (calpain 1)
- CAPN15 (calpain 15)
- CAPN5 (calpain 5)
- CEP170B (centrosomal protein 170B)
- CLCN2 (chloride voltage-gated channel 2)
- CLUH (CLUH binding protein of NUMT mRNA)
- COX19 (cytochrome c oxidase assembly factor COX19)
- DGKQ (diacylglycerol kinase theta)
- DNAAF5 (dynein axonemal assembly factor 5)
- DTX2 (deltex E3 ubiquitin ligase 2)
- EFNA2 (ephrin A2)
- ELOVL1 (ELOVL fatty acid elongase 1)
- ENTPD6 (ectonucleoside triphosphate diphosphohydrolase 6)
- EPHA2 (EPH receptor A2)
- EPS8L3 (EPS8 signaling adaptor L3)
- ETHE1 (ETHE1 persulfide dioxygenase)
- FAM120A2P (family with sequence similarity 120A2, pseudogene)
- FARP2 (FERM, ARH/RhoGEF and pleckstrin domain protein 2)
- FASTKD4 (FASTK mitochondrial RNA regulator 4)
- FBXL6 (F-box and leucine rich repeat protein 6)
- FOXD2 (forkhead box D2)
- FUT2 (fucosyltransferase 2 (H blood group))
- FUT3 (fucosyltransferase 3 (Lewis blood group))
- FUT5 (fucosyltransferase 5)
- FUT6 (fucosyltransferase 6)
- GPR35 (G protein-coupled receptor 35)
- GPX2 (glutathione peroxidase 2)
- GRIN2D (glutamate ionotropic receptor NMDA type subunit 2D)
- HECTD3 (HECT domain E3 ubiquitin protein ligase 3)
- HKDC1 (hexokinase domain containing 1)
- HNF4A (hepatocyte nuclear factor 4 alpha)
- INAVA (innate immunity activator)
- INCENP (inner centromere protein)
- INF2 (inverted formin 2)
- KLF5 (KLF transcription factor 5)
- LAD1 (ladinin 1)
- LHFPL5 (LHFPL tetraspan subfamily member 5)
- LLGL2 (LLGL scribble cell polarity complex component 2)
- MARS2 (methionyl-tRNA synthetase 2, mitochondrial)
- MDH2 (malate dehydrogenase 2)
- MGAT4B (alpha-1,3-mannosyl-glycoprotein 4-beta-N-acetylglucosaminyltransferase B)
- MISP (mitotic spindle positioning)
- MST1R (macrophage stimulating 1 receptor)
- MYH14 (myosin heavy chain 14)
- MYO1D (myosin ID)
- MYO1E (myosin IE)
- MYO7B (myosin VIIB)
- NCK2 (NCK adaptor protein 2)
- NCLN (nicalin)
- NPAS2 (neuronal PAS domain protein 2)
- OMP (olfactory marker protein)
- OTUB2 (OTU deubiquitinase, ubiquitin aldehyde binding 2)
- PATL1 (PAT1 homolog 1, processing body mRNA decay factor)
- PGAP6 (post-GPI attachment to proteins 6)
- PHLDA2 (pleckstrin homology like domain family A member 2)
- PLCB3 (phospholipase C beta 3)
- PLEKHG6 (pleckstrin homology and RhoGEF domain containing G6)
- PLOD3 (procollagen-lysine,2-oxoglutarate 5-dioxygenase 3)
- PLS1 (plastin 1)
- POF1B (POF1B actin binding protein)
- PRXL2B (peroxiredoxin like 2B)
- PSME3 (proteasome activator subunit 3)
- PTK6 (protein tyrosine kinase 6)
- PYGB (glycogen phosphorylase B)
- RNPEPL1 (arginyl aminopeptidase like 1)
- SACK1H (scaffolding CK1 anchoring protein H)
- SH3TC2 (SH3 domain and tetratricopeptide repeats 2)
- SLC26A6 (solute carrier family 26 member 6)
- SLC35E4 (solute carrier family 35 member E4)
- SLC52A2 (solute carrier family 52 member 2)
- SLC67A2 (solute carrier family 67 member 2)
- SLC7A1 (solute carrier family 7 member 1)
- SLCO4A1 (solute carrier organic anion transporter family member 4A1)
- SMAGP (small cell adhesion glycoprotein)
- SPACA4 (sperm acrosome associated 4)
- SPIRE2 (spire type actin nucleation factor 2)
- SRC (SRC proto-oncogene, non-receptor tyrosine kinase)
- TICAM1 (TIR domain containing adaptor molecule 1)
- TLNRD1 (talin rod domain containing 1)
- TMC7 (transmembrane channel like 7)
- TMEM45B (transmembrane protein 45B)
- TMEM54 (transmembrane protein 54)
- TMEM63A (transmembrane protein 63A)
- TOR4A (torsin family 4 member A)
- VARS1 (valyl-tRNA synthetase 1)
- VDAC1 (voltage dependent anion channel 1)
- VIL1 (villin 1)
- ZBTB7A (zinc finger and BTB domain containing 7A)
- ZNF575 (zinc finger protein 575)
- ZNF598 (zinc finger protein 598, E3 ubiquitin ligase)
